Organism: Mus musculus
Source: Gene Ontology annotations
Aspect: biological process
Evidence codes: IDA direct assay; IEA electronic annotation; IMP mutant phenotype

Genes annotated directly (2):
- Ccnb2 (cyclin B2): acts upstream of or within, IDA (occurs in oocyte) PMID:23541922; IMP (occurs in oocyte) PMID:23541922
- Ndc80 (NDC80 kinetochore complex component): acts upstream of or within, IDA (occurs in oocyte) PMID:23541922 | involved in, IEA

GO term: G2/MI transition of meiotic cell cycle
The cell cycle process in which a cell progresses from meiotic G2 phase to M phase of meiosis I.
Identifier: GO:0008315
Synonyms: meiotic cell cycle G2/MI phase transition; meiotic G2/MI phase transition; meiotic G2/MI transition
Parent terms: is a meiotic cell cycle phase transition; is a cell cycle G2/M phase transition; is a meiosis I cell cycle process
